# Alzheimer's disease 18

Organism: Caenorhabditis elegans
Source: Alliance of Genome Resources disease annotations
Evidence codes: IEA electronic annotation

An Alzheimer's disease that has material basis in a mutation in the ADAM10 gene on chromosome 15q21.

Associated genes (1):
- sup-17 (Disintegrin and metalloproteinase domain-containing protein 10 homolog): implicated via orthology, IEA based on kuz (Dme); IEA based on ADAM10 (Hsa)

Identifier: DOID:0110050
Synonyms: AD18; Alzheimer's disease 18, late onset; Alzheimer disease 18; late-onset Alzheimer disease-18
Parent terms: is a monogenic disease; is a Alzheimer's disease
